Set: DNA replication
Organism: Homo sapiens
Source: Harmonizome dataset WikiPathways Pathways 2024
Set type: pathway
Association: protein-pathway associations from curated pathways
Measurement: association by literature curation
The cellular metabolic process in which a cell duplicates one or more molecules of DNA. DNA replication begins when specific sequences, known as origins of replication, are recognized and bound by initiation proteins, and ends when the original DNA molecule has been completely duplicated and the copies topologically separated. The unit of replication usually corresponds to the genome of the cell, an organelle, or a virus. The template for replication can either be an existing DNA molecule or RNA. (Gene Ontology, GO_0006260)
Link: https://www.wikipathways.org/pathways/WP466.html

Genes (42):
- CDC45 (cell division cycle 45)
- CDC6 (cell division cycle 6)
- CDC7 (cell division cycle 7)
- CDK2 (cyclin dependent kinase 2)
- CDT1 (chromatin licensing and DNA replication factor 1)
- DBF4 (DBF4-CDC7 kinase regulatory subunit)
- GMNN (geminin DNA replication inhibitor)
- MCM10 (minichromosome maintenance 10 replication initiation factor)
- MCM2 (minichromosome maintenance complex component 2)
- MCM3 (minichromosome maintenance complex component 3)
- MCM4 (minichromosome maintenance complex component 4)
- MCM5 (minichromosome maintenance complex component 5)
- MCM6 (minichromosome maintenance complex component 6)
- MCM7 (minichromosome maintenance complex component 7)
- ORC1 (origin recognition complex subunit 1)
- ORC2 (origin recognition complex subunit 2)
- ORC3 (origin recognition complex subunit 3)
- ORC4 (origin recognition complex subunit 4)
- ORC5 (origin recognition complex subunit 5)
- ORC6 (origin recognition complex subunit 6)
- PCNA (proliferating cell nuclear antigen)
- POLA1 (DNA polymerase alpha 1, catalytic subunit)
- POLA2 (DNA polymerase alpha 2, accessory subunit)
- POLD1 (DNA polymerase delta 1, catalytic subunit)
- POLD2 (DNA polymerase delta 2, accessory subunit)
- POLD3 (DNA polymerase delta 3, accessory subunit)
- POLD4 (DNA polymerase delta 4, accessory subunit)
- POLE (DNA polymerase epsilon, catalytic subunit)
- POLE2 (DNA polymerase epsilon 2, accessory subunit)
- PRIM1 (DNA primase subunit 1)
- PRIM2 (DNA primase subunit 2)
- RFC1 (replication factor C subunit 1)
- RFC2 (replication factor C subunit 2)
- RFC3 (replication factor C subunit 3)
- RFC4 (replication factor C subunit 4)
- RFC5 (replication factor C subunit 5)
- RPA1 (replication protein A1)
- RPA2 (replication protein A2)
- RPA3 (replication protein A3)
- RPA4 (replication protein A4)
- UBA52 (ubiquitin A-52 residue ribosomal protein fusion product 1)
- UBC (ubiquitin C)
